Organism: Homo sapiens
Source: Enrichr library ARCHS4 Kinases Coexp
Set type: genes whose expression correlates most with the named gene across public RNA-seq samples
Resource: http://amp.pharm.mssm.edu/archs4

Genes (299):
AASS, ABHD12B, ABI2, AC006042.8, AC025335.1, ADAMTS19, ADD2, ADGRL2, AFDN, AGO1, AIFM1, AKIRIN1, AL365202.1, ALDH7A1, ANKRD18CP, ANOS1, APBB2, APELA, APPL2, ARID3B, ARL17A, AUTS2, BCAT1, BEX3, BMPR1A,
BTF3L4, C13orf42, C4orf46, CACHD1, CASP8AP2, CBX1, CBX2, CBX5, CCDC14, CCDC152, CCNG1, CD24, CDH2, CDK5R1, CECR2, CEP41, CHD7, CLDN6, CNMD, CNOT9, CRIPTO, CSMD3, CTBP2, CTD-3105H18.14, CXADR,
DAQB-143M3.10, DNMT3A, DNMT3B, DPPA4, DPYSL3, DRAXIN, DUS2, EBF4, ELAVL2, EMX1, ENAH, EPHA1, ERMARD, EXD1, EXD3, FABP5P11, FAM234B, FBN3, FGFR1, FGFR2, FNBP1L, FOXH1, FRAS1, FUBP1, FZD3,
FZD7, G2E3, G3BP1, GABRB3, GINS1, GJC1, GOLGA2P2Y, GPSM1, GREB1L, GTPBP8, GULP1, HACD3, HDAC2, HELLS, HELZ, HEY2, HHLA1, HIC2, HMGA2, HMGB3, HNRNPA1, HSBP1, IGDCC3, IGF2BP1, IGF2BP2,
IGF2BP3, ILDR2, INPP5F, IPO5, ITGA6, ITGB1BP2, JADE1, JARID2, JKAMP, KDM1A, KDM5B, KIAA0408, KLHL23, KLHL7, KNOP1, L1TD1, LAMTOR5, LIN28A, LIN28B, LOC102724560, LPAR2, LRRC37A5P, LRRC66, LRRC75B, LRRN1,
MAD2L1, MAGED4, MAPK6, MARCKSL1, MED19, MIB1, MINDY2, MIS18A, MPDZ, MRPS26, MSANTD3-TMEFF1, MSH2, MSH6, MTA3, MTCO3P21, MYEF2, MYH10, NANOG, NASP, NBR2, NDUFA12, NDUFB5, NKAIN1, NLGN4X, NLN,
NME7, NOL9, NOX1, NPM1, NR1I3, NR6A1, NREP, NRG1, NSMCE3, NTPCR, NUCKS1, NXN, NYAP1, OTOA, PAICS, PAICSP4, PAK5, PANK1, PANO1, PAWR, PBX1, PCDH11X, PCDH19, PCDHB13, PHACTR3,
PHC1, PHF6, PLEKHA8, PODXL, POLR1F, POLR3G, POT1, POU2F1, POU5F1, PPT2-EGFL8, PRDM14, PRKAB2, PRTG, PSIP1, PTPRG, PWWP2A, PYGO1, QSER1, RAD9A, RBFOX2, RBM25, RBMX, RBPMS2, RCN2, RCOR2,
RIF1, RMI2, RND2, RNF2, RO60, ROR1, RP11-12A20.4, RP11-182J1.14, RP11-240B13.2, RP11-350G24.2, RP11-382A20.3, RP11-520B13.8, RP11-791G16.2, RPL21P132, RPS27P25, SALL1, SALL2, SALL4, SEMA6A, SEPHS1, SET, SFRP1, SFRP2, SHPRH, SINHCAF,
SKIDA1, SKIL, SLC16A1, SLC38A1, SLC39A10, SLC7A3, SMARCC1, SMC3, SNRPGP14, SNRPN, SNX29P2, SOX2, SOX21, SP8, SPPL3, SSB, STMN2, STOX2, SUMO2, SUZ12P1, SYT6, TBC1D5, TCEAL7, TCF7L1, TEAD2,
TERF1, TET1, THAP3, TMEFF1, TMEM252, TMEM9, TMEM97, TMSB15A, TOGARAM1, TPTE2P6, TRIM24, TRIM71, TUBB2B, UGP2, USP44, USP9X, VANGL2, VASH2, VRTN, WDHD1, WNK3, XRCC5, XXBAC-BCX105D18.9, ZEB1, ZFP42,
ZGRF1, ZIC2, ZIC3, ZIC5, ZNF101, ZNF121, ZNF208, ZNF423, ZNF43, ZNF431, ZNF445, ZNF462, ZNF532, ZNF649, ZNF714, ZNF730, ZNF732, ZNF738, ZNF8, ZNF814, ZNF826P, ZNF850, ZSCAN10, ZZZ3

Gene set: ACVR2B human kinase ARCHS4 coexpression
